Organism: Mus musculus
Source: Mouse Genome Informatics, Mammalian Phenotype annotations of single-gene genotypes
Further genes annotated only to more specific terms: 2189

Genes whose perturbation gives this phenotype (54):
- Arhgdia (Rho GDP dissociation inhibitor alpha): Arhgdia<tm1Ytk>/Arhgdia<tm1Ytk> PMID:10498891
- Bad (BCL2-associated agonist of cell death): Bad<tm1Sjk>/Bad<tm1Sjk> PMID:12876200
- Bcl2l2 (BCL2-like 2): Bcl2l2<tm1Sco>/Bcl2l2<tm1Sco> PMID:9770502
- Brwd1 (bromodomain and WD repeat domain containing 1): Brwd1<repro5>/Brwd1<repro5> PMID:18353305
- Camk4 (calcium/calmodulin-dependent protein kinase IV): Camk4<tm1Arm>/Camk4<tm1Arm> PMID:10932193
- Ccne2 (cyclin E2): Ccne2<tm1Pisc>/Ccne2<tm1Pisc> PMID:12941272; Ccne2<tm1Boa>/Ccne2<tm1Boa> PMID:12970191
- Chst8 (carbohydrate sulfotransferase 8): Chst8<tm1.1Jub>/Chst8<tm1.1Jub> PMID:18431515
- Clmp (CXADR-like membrane protein): Clmp<tm1Fgr>/Clmp<tm1Fgr> PMID:29361518
- Cpeb1 (cytoplasmic polyadenylation element binding protein 1): Cpeb1<tm1Rcht>/Cpeb1<tm1Rcht> PMID:11702780
- Dazap1 (DAZ associated protein 1): Dazap1<tm1Pyen>/Dazap1<tm1Pyen> PMID:18669443
- Dlg1 (discs large MAGUK scaffold protein 1): Dlg1<tm1Taki>/Dlg1<tm1Taki> PMID:17435047
- Dmc1 (DNA meiotic recombinase 1): Dmc1<tm1Jcs>/Dmc1<tm1Jcs> PMID:9660953
- Dnaaf6rt (dynein axonemal assembly factor 6, retrotransposed): Dnaaf6rt<tm1.2Hmd>/Dnaaf6rt<tm1.2Hmd> PMID:24421334
- Ebf2 (early B cell factor 2): Ebf2<tm1Ggc>/Ebf2<tm1Ggc> PMID:12466206
- Efemp1 (epidermal growth factor-containing fibulin-like extracellular matrix protein 1): Efemp1<tm2Lmar>/Efemp1<tm2Lmar> PMID:17872905
- Esr1 (estrogen receptor 1 (alpha)): Esr1<tm1.1Pws>/Esr1<tm1.1Pws> PMID:20577047
- Fancc (Fanconi anemia, complementation group C): Fancc<tm1Mab>/Fancc<tm1Mab> PMID:8630504
- Fgf23 (fibroblast growth factor 23): Fgf23<tm1Tyam>/Fgf23<tm1Tyam> PMID:14966565
- Fkbp4 (FK506 binding protein 4): Fkbp4<tm1Shou>/Fkbp4<tm1Shou> PMID:17142810
- Foxc1 (forkhead box C1): Foxc1<ch>/Foxc1<+> PMID:5500588
- Gnrhr (gonadotropin releasing hormone receptor): Gnrhr<hh>/Gnrhr<hh> PMID:22918878
- Hfm1 (helicase for meiosis 1): Hfm1<Gt(OST347241)Lex>/Hfm1<Gt(OST347241)Lex> PMID:23555294
- Hnf1a (HNF1 homeobox A): Hnf1a<tm1.1Ylee>/Hnf1a<tm1.1Ylee> PMID:9566924
- Kdf1 (keratinocyte differentiation factor 1): Kdf1<shd>/Kdf1<shd> PMID:24075906
- Kif15 (kinesin family member 15): Kif15<em1Lium>/Kif15<em1Lium> PMID:36934586
- Kiss1r (KISS1 receptor): Kiss1r<Gt1Stei>/Kiss1r<Gt1Stei> PMID:17699664; Kiss1r<tm1.1Lex>/Kiss1r<tm1.1Lex> PMID:22067321
- Klrc3 (killer cell lectin-like receptor subfamily C, member 3): Klrc3<em1(IMPC)Wtsi>/Klrc3<em1(IMPC)Wtsi>
- Lamc1 (laminin, gamma 1): Lamc1<tm1Umr>/Lamc1<tm1Umr> PMID:12015298
- Lgr4 (leucine-rich repeat-containing G protein-coupled receptor 4): Lgr4<Gt(pU-21)1Kymm>/Lgr4<Gt(pU-21)1Kymm> PMID:17079737
- Lmna (lamin A): Lmna<tm1Rben>/Lmna<tm1Rben> PMID:23382700
- Lx (luxate): Lx/Lx PMID:24539709
- Mcph1 (microcephaly, primary autosomal recessive 1): Mcph1<tm1a(EUCOMM)Wtsi>/Mcph1<tm1a(EUCOMM)Wtsi> PMID:24652767
- Mei4 (meiotic double-stranded break formation protein 4): Mei4<tm1Bdm>/Mei4<tm1Bdm> PMID:20551173
- Mks1 (MKS transition zone complex subunit 1): Mks1<krc>/Mks1<krc> PMID:19776033
- Mut495: Mut495/Mut495<+>
- Mut778: Mut778/Mut778<+>
- Ncoa2 (nuclear receptor coactivator 2): Ncoa2<tm1.2Ipc>/Ncoa2<tm1.2Ipc> PMID:12138202
- Nebl (nebulette): Nebl<tm1b(EUCOMM)Wtsi>/Nebl<tm1b(EUCOMM)Wtsi>
- Nos2 (nitric oxide synthase 2, inducible): Nos2<tm1Lau>/Nos2<tm1Lau> PMID:12810565
- Nr0b1 (nuclear receptor subfamily 0, group B, member 1): Nr0b1<em2(IMPC)Wtsi>/Y
- Nr5a1 (nuclear receptor subfamily 5, group A, member 1): Nr5a1<tm3Klp>/Nr5a1<tm3Klp> PMID:7491115
- olt (oligotriche): olt/olt
- Osr1 (odd-skipped related transcription factor 1): Osr1<tm2.1Jian>/Osr1<tm2.1Jian> PMID:21262216
- Pias2 (protein inhibitor of activated STAT 2): Pias2<Gt(pT1Betageo)1Ruiz>/Pias2<Gt(pT1Betageo)1Ruiz> PMID:15956336
- Pth2 (parathyroid hormone 2): Pth2<tm1Vlcg>/Pth2<tm1Vlcg> PMID:18483145
- Ptpn11 (protein tyrosine phosphatase, non-receptor type 11): Ptpn11<tm4.2Bgn>/Ptpn11<+> PMID:21339643
- Rad51c (RAD51 paralog C): Rad51c<tm1Sks>/Rad51c<tm1.1Sks> PMID:17312021
- Rsph1 (radial spoke head 1 homolog (Chlamydomonas)): Rsph1<tm1Htan>/Rsph1<tm1Htan> PMID:18453535
- Slc19a2 (solute carrier family 19 (thiamine transporter), member 2): Slc19a2<tm1Gelb>/Slc19a2<tm1Gelb> PMID:14738878
- Spo11 (SPO11 initiator of meiotic double stranded breaks): Spo11<tm1Rdco>/Spo11<tm1Rdco> PMID:11106738; Spo11<tm3Rdco>/Spo11<tm3Rdco> PMID:23870400
- Tmf1 (TATA element modulatory factor 1): Tmf1<tm1.1Unir>/Tmf1<tm1.1Unir> PMID:20691678
- Tns2 (tensin 2): Tns2<nph>/Tns2<nph> PMID:2523501
- Trp63 (transformation related protein 63): Trp63<tm2Brd>/Trp63<tm2Brd> PMID:17079275
- Wnt5a (WNT family member 5A): Wnt5a<tm1Amc>/Wnt5a<tm1Amc> PMID:10021340

Phenotype: abnormal reproductive system morphology
structural or developmental anomaly of any of the tissues involved in the reproductive system
Identifier: MP:0002160
Synonyms: abnormal reproductive anatomy morphology; reproductive system: dysmorphology
Parent terms: is a reproductive system phenotype
Child terms with annotated genes: abnormal sex gland morphology (1517); abnormal female reproductive system morphology (765); abnormal male reproductive system morphology (1413); abnormal gametogenesis (1098); abnormal sex determination (927); abnormal perineum morphology (30); abnormal inguinal canal morphology (3); abnormal reproductive system development (97); abnormal gubernaculum morphology (4); increased reproductive system tumor incidence (55); ambiguous external genitalia (2)
